GO term: BAT3 complex binding
Species: Bos taurus
Database: Gene Ontology annotations
Description: Binding to a BAT3 complex.
Identifier: GO:1904288
Synonyms: Bag6 complex binding; BAG6-UBL4A-TRC35 complex binding
Parent terms: is a protein-containing complex binding
Aspect: molecular function
Evidence codes: IEA electronic annotation

Genes annotated directly (3):
- AMFR (autocrine motility factor receptor): enables, IEA
- USP13 (ubiquitin specific peptidase 13): enables, IEA
- VCP (valosin containing protein): enables, IEA
